proximal straight tubule of outer stripe of outer medulla
Mus musculus, Alliance of Genome Resources curated wild-type expression

Identifier: EMAPA:29669
Parent terms: is a proximal straight tubule; part of loop of Henle of outer stripe of outer medulla
Aspect: anatomical structure

Genes expressed here (69):
- Slc22a13 (solute carrier family 22 (organic cation transporter), member 13): (TS28, RNA in situ)
- Slc67a1 (solute carrier family 67 member 1): (TS28, RNA in situ)
- Acox2 (acyl-Coenzyme A oxidase 2, branched chain): (TS28, RNA in situ)
- Pter (phosphotriesterase related): (TS28, RNA in situ)
- Tmem176a (transmembrane protein 176A): (TS28, RNA in situ)
- Gsta1 (glutathione S-transferase, alpha 1 (Ya)): (TS28, RNA in situ)
- C130073F10Rik (RIKEN cDNA C130073F10 gene): (TS28, RNA in situ)
- Gss (glutathione synthetase): (TS28, RNA in situ)
- Aldh1l1 (aldehyde dehydrogenase 1 family, member L1): (TS28, RNA in situ)
- Napsa (napsin A aspartic peptidase): (TS28, RNA in situ)
- Hpgd (hydroxyprostaglandin dehydrogenase 15 (NAD)): (TS28, RNA in situ)
- Slco1a6 (solute carrier organic anion transporter family, member 1a6): (TS28, RNA in situ)
- Apom (apolipoprotein M): (TS28, RNA in situ)
- 0610005C13Rik (RIKEN cDNA 0610005C13 gene): (TS28, RNA in situ)
- Slco4c1 (solute carrier organic anion transporter family, member 4C1): (TS28, RNA in situ)
- Anpep (alanyl aminopeptidase, membrane): (TS28, RNA in situ)
- Nr1h4 (nuclear receptor subfamily 1, group H, member 4): (TS28, RNA in situ)
- Acsm1 (acyl-CoA synthetase medium-chain family member 1): (TS28, RNA in situ)
- Slc9a8 (solute carrier family 9 (sodium/hydrogen exchanger), member 8): (TS28, RNA in situ)
- Ass1 (argininosuccinate synthetase 1): (TS28, RNA in situ)
- Aqp1 (aquaporin 1): (TS28, immunohistochemistry); (TS28, RNA in situ)
- Slc22a19 (solute carrier family 22 (organic anion transporter), member 19): (TS28, RNA in situ)
- Aadac (arylacetamide deacetylase): (TS28, RNA in situ)
- Itga7 (integrin alpha 7): (TS28, RNA in situ)
- Actc1 (actin, alpha, cardiac muscle 1): (TS28, RNA in situ)
- Slc6a13 (solute carrier family 6 (neurotransmitter transporter, GABA), member 13): (TS28, RNA in situ)
- Fggy (FGGY carbohydrate kinase domain containing): (TS28, RNA in situ)
- Gcnt1 (glucosaminyl (N-acetyl) transferase 1, core 2): (TS28, RNA in situ)
- Mmrn1 (multimerin 1): (TS28, RNA in situ)
- Aadat (aminoadipate aminotransferase): (TS28, RNA in situ)
- Slc18a1 (solute carrier family 18 (vesicular monoamine), member 1): (TS28, RNA in situ)
- Slc6a18 (solute carrier family 6 (neurotransmitter transporter), member 18): (TS28, RNA in situ)
- Slc35a3 (solute carrier family 35 (UDP-N-acetylglucosamine (UDP-GlcNAc) transporter), member 3): (TS28, RNA in situ)
- Eci2 (enoyl-Coenzyme A delta isomerase 2): (TS28, RNA in situ)
- Vill (villin-like): (TS28, RNA in situ)
- Gm2a (GM2 ganglioside activator protein): (TS28, RNA in situ)
- Tmt1b (thiol methyltransferase 1B): (TS28, RNA in situ)
- Acadm (acyl-Coenzyme A dehydrogenase, medium chain): (TS28, RNA in situ)
- Aard (alanine and arginine rich domain containing protein): (TS28, RNA in situ)
- Adh1 (alcohol dehydrogenase 1 (class I)): (TS28, RNA in situ)
- Slc3a1 (solute carrier family 3, member 1): (TS28, RNA in situ)
- Clrn3 (clarin 3): (TS28, RNA in situ)
- Dlst (dihydrolipoamide S-succinyltransferase): (TS28, RNA in situ)
- Hsd3b5 (hydroxy-delta-5-steroid dehydrogenase, 3 beta- and steroid delta-isomerase 5): (TS28, RNA in situ)
- Ttr (transthyretin): (TS28, RNA in situ)
- Slc23a1 (solute carrier family 23 (nucleobase transporters), member 1): (TS28, immunohistochemistry) PMID:22990596; (TS28, RNA in situ)
- C1qtnf3 (C1q and tumor necrosis factor related protein 3): (TS28, RNA in situ)
- Gclc (glutamate-cysteine ligase, catalytic subunit): (TS28, RNA in situ)
- Slc17a3 (solute carrier family 17 (sodium phosphate), member 3): (TS28, RNA in situ)
- Slc47a1 (solute carrier family 47, member 1): (TS28, RNA in situ)
- Afm (afamin): (TS28, RNA in situ)
- Cyp7b1 (cytochrome P450, family 7, subfamily b, polypeptide 1): (TS28, RNA in situ)
- Fxyd2 (FXYD domain-containing ion transport regulator 2): (TS28, RNA in situ)
- Lig1 (ligase I, DNA, ATP-dependent): (TS28, RNA in situ)
- Entpd5 (ectonucleoside triphosphate diphosphohydrolase 5): (TS28, RNA in situ)
- Pipox (pipecolic acid oxidase): (TS28, RNA in situ)
- Slc6a20b (solute carrier family 6 (neurotransmitter transporter), member 20B): (TS28, RNA in situ)
- Fmo2 (flavin containing monooxygenase 2): (TS28, RNA in situ)
- Ndel1 (nudE neurodevelopment protein 1 like 1): (TS28, RNA in situ)
- Hhex (hematopoietically expressed homeobox): (TS28, RNA in situ)
- Cyp2j6 (cytochrome P450, family 2, subfamily j, polypeptide 6): (TS28, RNA in situ)
- Slc7a13 (solute carrier family 7, (cationic amino acid transporter, y+ system) member 13): (TS28, RNA in situ)
- Slc22a2 (solute carrier family 22 (organic cation transporter), member 2): (TS28, RNA in situ)
- Slc27a2 (solute carrier family 27 (fatty acid transporter), member 2): (TS28, RNA in situ)
- Tcn2 (transcobalamin 2): (TS28, RNA in situ)
- Prnp (prion protein): (TS28, RNA in situ)
- Plau (plasminogen activator, urokinase): (TS28, RNA in situ)
- Por (cytochrome p450 oxidoreductase): (TS28, RNA in situ)
- Lrp2 (low density lipoprotein receptor-related protein 2): (TS28, RNA in situ)
